# Premature aging_Skin fibroblast_GSE10123

Organism: Homo sapiens
Source: Harmonizome dataset GEO Signatures of Differentially Expressed Genes for Diseases
Set type: disease perturbation
Association: gene-disease associations by differential expression of gene following disease perturbation
Measurement: gene expression by microarray

Increased expression (300):
GJB1, CST6, DLL3, QPCT, FIBCD1, RHBDD2, RDH13, MID2, C1QL1, SLC2A8, NMNAT1, GIMAP8, PALMD, KYAT1, CLCNKB, TMEM184B, EVI2B, SPAG11B, CCR6, PHKG2, PDK3, VAMP7, CLPSL1, HCLS1, HOXC5,
LY6G6F, ARHGEF40, MANEAL, SLC38A3, PTDSS1, PRKRIP1, RBP2, ZPBP2, ARRDC2, PTGER1, SLC17A6, TLN2, TIE1, SRRD, PTER, PRRT3-AS1, MRRF, SMO, TPT1, ZNF77, SAXO4, INSYN1, TBX20, LDOC1, EFNB3,
CORO2A, FMNL1, DDX41, CORO1B, DNAJC8, E2F6, C9orf40, CYP2C9, EPB41L3, PPP2R3A, RPL35A, ZNF415, SLC6A3, ITGA3, LOC100505771, ASCC2, IFI30, XPO4, DKFZP564C152, CDK5, GPAT2, SERINC2, TSPAN14, ERV3-2, APOC1,
CHTOP, HRH3, SPCS2, WHR1, LUC7L, ITSN2, ASB3, SNHG16, SULT1A2, SRGAP1, CHML, TRMT2A, CDO1, PPP3R1, BBS4, CPOX, SBSN, ZNF232, DSC3, LOC100127910, COASY, TOMM22, ZNF502, P3H3, FOXJ1,
PIGO, CHCHD4, SCGB1D1, SHROOM4, KAT6A, STMN3, BTN2A2, CXCL13, LYRM4, FBXO22, ZNF430, RAB12, RNFT1, BTBD6, CCDC25, LOC115110, LRFN5, XPA, ZNF544, MAT2A, USP46, DAPL1, HSD17B10, LOC100287525, ANO3,
RPL35, CSTF2, DHX34, BDH1, ADA2, MS4A12, GSDMB, OCEL1, TIMM21, TENT2, SLC25A34, LOC440330, NTNG1, CES4A, PLEKHH3, H2AZ2, SOX18, RNF144A, ARHGEF15, ZNF184, GLYATL2, ZFC3H1, CCNO, ABCD4, STX10,
OR52H1, IL17C, TMSB15A, SCML4, SYMPK, PYCR1, CHRNE, ABCC10, SEMA7A, MAP4K2, DDX46, INE2, LOC494141, FOXL1, PRSS27, PLEKHG3, RASSF10, ATP7B, ZNF567, OR6N1, OTUD1, GRB2, SLC66A1LP, NOTCH4, FBXO47,
VN1R3, NRDC, FTHL17, NTRK1, NRF1, SNCAIP, CASP5, SGTA, GMPR2, TAMM41, AGBL5, SF3B4, LGALS12, GPR37, ANXA4, FER1L4, MORC4, ANPEP, THADA, SLC5A11, NRAS, ANKRD35, MAPKAPK3, RAB11B, CTNNBL1,
PAFAH1B3, KDM6B, ASB6, FES, MRPL38, TRAF6, FRMPD1, TP53TG5, DYRK1B, NOBOX, LOC100505921, KIT, DCHS2, ZSCAN5B, RAMP1, OGFOD2, YWHAG, AANAT, CNTRL, SNTA1, NPHS1, PSMG3, ALKBH5, SCGB2B2, LOC100130172,
DNAH12, ACVRL1, CCDC106, TSNAX, ZNF543, FBXO17, DDR2, ARHGEF11, EPHA1, ADGRA3, CACTIN, RTL3, ZNF853, EHBP1, TJAP1, MGC16025, APEX2, LOC100133039, TMEM191C, CTRC, TUBA8, SH2B2, TMEM204, LOC100132356, CASKIN1,
PICK1, RALA, ACBD6, FLJ21408, SEPSECS, ABCA3, RBBP4, SEMA3B, POU6F2-AS1, HDAC10, KIF3C, ABCB11, TMCO5B, METRN, TTC12, SLC35A4, RXRG, DNAJB13, TMEM42, HCP5, GTF2F2, AIDA, HACL2, MIP, TEX19,
LOC100130700, TNFRSF10A-DT, STARD8, CRYBB3, PIH1D1, CDC50A, KRT14, RAB1B, TFAP2A, PCDHB12, OTOA, RNF133, HOXA4, STARD5, ZNF286A, WHAMMP3, RILPL2, LOC645949, SERINC5, NOL8, SLC9A5, SYNGR2, PLA2G2D, SULT4A1, PCDHA7

Decreased expression (300):
NFYC, PRKAB1, GALNT7, UBR3, NAGA, ARCN1, AGBL2, RPS6KC1, FOXE1, USP9X, MLXIP, ZNF451, GNB1L, NAE1, PCDHB3, MTMR6, GTF2H1, CANX, PRPS1, RHBDD3, ACVR1B, PLAG1, MSR1, ZDHHC14, SKP2,
MTF1, SYTL4, SERPINE3, DACT3, PRRT2, PCOLCE, SNHG5, GFM1, KCNA3, ABRAXAS2, HOXD10, ATP6V0A1, MIPOL1, BTN3A1, UBR1, NRIP3, ATG4C, TAF10, STAG2, CHRM3, HEXB, ADRA2B, RAB40C, HSD17B11, PJA1,
DUOXA2, LOC284950, MTPAP, ZNF606, ACSL3, LOC648691, SKI, BNC2, LOC149684, LOC100128239, SLC6A2, FGF2, COL4A4, INO80, HNRNPH3, CTAGE3P, CMPK2, E2F4, LAMP2, LINC00668, MSL3B, CAMK2N1, CCT3, ASRGL1, HOMEZ,
POU3F1, MINK1, PRMT2IP, RMND1, GBE1, YY1, SELENBP1, IMPDH2, PPP1R13B, ROR1, PTGR3, SNORD114-3, TTLL11, STYX, VASH2, RNF32, SPRR3, AKR1C4, SLC15A4, DEXI, DDX56, POLR2M, KLF3, AP3D1, TCEANC,
RIPPLY1, FARSA, PMS2P5, C10orf71, STAMBP, LOC100133315, PTBP2, OR2AT4, FLJ40039, DPYD, HEXA, SERINC1, GNA11, HOXB9, WNK1, HDGFL1, RPL13P5, ZNF282, SMCP, CTNND2, LOC91548, ZP3, LDLR, VEPH1, IL2RB,
KIRREL1, HMGN1, ZNF10, PPP2CB, EXOG, IL20RB, RAPSN, SDC2, TAOK2, ERAP1, APCDD1L, SMS, UBN2, TBC1D9, ARHGAP44, MATN1-AS1, RBM47, DOK5, RPL10A, COP1, DDX31, SIRT2, MTMR9, MPP1, CERS3,
PLAC9, ZFPL1, TNK2, VIPR1, LONRF1, GPT, VAMP5, POLR3K, TMPRSS5, PALS2, KRT71, CAMK2N2, GLYR1, ADAMTS1, HPS5, TNNC2, SERPINI1, FASTKD3, LINC00641, MARCHF9, OPRPN, LINC00583, SF3B2, HIF1A, SCN4A,
ASAH1, RPS6KB2, MNMIP1, DOP1B, AP2A2, NBPF3, TRPC1, LRP5L, COPB2, HSPA13, DOLPP1, DGKG, F8A1, TYW3, LOC100288306, RAB3GAP2, RPS14, CLDND1, REEP3, SNRNP27, DMRTA1, AP1M2, CCL16, SLC28A2, SHANK3,
GINM1, RERG-AS1, SRP54, BRD8, CREB1, GNPTAB, LEO1, KIAA1217, PAK5, GTF2H5, SUCLA2, LOC494150, TSC1, COPS7A, RNF149, ULBP1, PURA, MAP2K4, BAZ2B, ABHD6, LOC100507277, IFI27L2, TXK, MTPN, NRIP1,
PLVAP, RNF168, LOC100507520, FOXG1, SLC3A1, TSLP, BPHL, MEG9, BRD9, HTR1F, PALD1, OR1G1, RGS3, LOC149950, SETD5, PRICKLE2-AS2, LOC100507144, SRGAP2B, ASAP3, FLJ25694, FAM114A1, TNIP2, LPAR4, LOC400620, YIPF6,
KIF4A, GALNT6, YWHAB, SLC44A1, CHPF2, ZFAND6, MTFMT, CHKA, HPS6, TBX5, TRPT1, ZNF561, DHCR7, PHF2, LOC550113, LOC285191, TBC1D5, MRPL12, ACLY, UBE2V1, LOC100127972, ARFGAP1, BICDL2, ZNF185, GLIPR1,
HECW1, RPL19, HSPB6, PTK2, TPRA1, PASD1, PRR14L, FTL, DUS1L, PTK7, MCU, BTBD1, CEBPE, ZNF197, MBOAT7, ADPRHL1, TSPAN11, VWDE, TMEM203, IRX5, TRRAP, ENPP4, GPD1L, LOC100506885, RTL8B

Study: GSE10123
Link: http://www.ncbi.nlm.nih.gov/geo/query/acc.cgi?acc=GSE10123
